positive regulation of smoothened signaling pathway
Homo sapiens, miEAA, miRPathDB GO Biological process mature

microRNAs (3):
- hsa-miR-3201
- hsa-miR-4791
- hsa-miR-8089
